# clonazepam

Organism: Homo sapiens
Source: Harmonizome dataset Guide to Pharmacology Chemical Ligands of Receptors
Set type: ligand (chemical)
Association: receptor-ligand (chemical) associations by expert curation
Measurement: association by literature curation

1,3-Dihydro-2H-1,4-benzodiazepin-2-one in which the hydrogens at positions 5 and 7 are substituted by 2-chlorophenyl and nitro groups, respectively. It is used in the treatment of all types of epilepsy and seizures, as well as myoclonus and associated abnormal movements, and panic disorders. However, its use can be limited by the development of tolerance and by sedation. (Chemical Entities of Biological Interest Ontology, CHEBI_3756)

Genes (3):
GABRA1, GABRA2, GABRA3

Link: http://www.guidetopharmacology.org/GRAC/LigandDisplayForward?ligandId=6963
